Staphylococcus cohnii subsp. cohnii: curated Gene Ontology annotations
Source: UniProt-GOA
Evidence codes: EXP inferred from experiment

extracellular region (cellular component, GO:0005576)
- P85219 (Hemolysin H1C): located in, EXP PMID:18752624
- P85221 (Hemolysin H3C): located in, EXP PMID:18752624
- P85220 (Hemolysin H2C): located in, EXP PMID:18752624
